FBXO family protein binding (GO:0098770)
Rattus norvegicus, miEAA, GO Annotations indirect mature

microRNAs (1):
rno-miR-129-5p
